Organism: Homo sapiens
Source: Probes & Drugs

Targets (8):
- ALDH1A1 (aldehyde dehydrogenase 1 family member A1): biochemical pActivity 4.6
- MEN1 (menin 1): biochemical pActivity 4.55
- LMNA (lamin A/C): biochemical pActivity 4.5
- HPGD (15-hydroxyprostaglandin dehydrogenase): biochemical pActivity 4.6
- KMT2A (lysine methyltransferase 2A): biochemical pActivity 4.55
- HTT (huntingtin): biochemical pActivity 4.95
- RORC (RAR related orphan receptor C): biochemical pActivity 4.45
- GAA (alpha glucosidase): biochemical pActivity 4.3

Compound: WAY-298257
